Structure: whole organism (part 26 of 26)
Species: Danio rerio
Database: Alliance of Genome Resources curated wild-type expression
Description: Anatomical structure that is an individual member of Danio rerio.
Identifier: ZFA:0001094
Synonyms: multi-cellular organism
Parent terms: is a anatomical structure
Child terms with annotated genes: male organism (1486); female organism (1711); compound organ (8916); embryonic structure (3546); organism subdivision (6641); anatomical system (9646); portion of organism substance (351); cell (3033)
Aspect: zebrafish anatomy
Further genes annotated only to more specific terms: 4514

Genes expressed here, continued:
- htr5ab: (Larval:Day 5, RT-PCR) PMID:26822114
- tcn2: (Segmentation:5-9 somites, RT-PCR) PMID:30237171; (Blastula:256-cell, RT-PCR) PMID:30237171; 33 more
- tnfaip1: (Blastula:512-cell, RNA in situ) PMID:37239365; (Segmentation:14-19 somites, RT-PCR) PMID:37239365; 13 more
- dre-mir-22a: (Pharyngula:Prim-15, RT-PCR) PMID:28112401; (Pharyngula:Prim-5, RT-PCR) PMID:28112401; 34 more
- slc61a1: (Segmentation:20-25 somites, RNA in situ); (Blastula:High, RNA in situ); 32 more
- grhprb: (Adult, RT-PCR) PMID:16882884
- clcn2c (chloride voltage-gated channel 2c): (Larval:Day 4, RT-PCR) PMID:27306053; (Larval:Protruding-mouth, western) PMID:26327813
- mt-cyb: (Larval:Day 6, RT-PCR) PMID:36408801; (Larval:Day 6, RT-PCR) PMID:30833296; 4 more
- eef2kmt (eukaryotic elongation factor 2 lysine methyltransferase): (Gastrula:90%-epiboly, RNA in situ); (Zygote:1-cell, RNA in situ); 32 more
- smg9: (Larval:Day 5, RNA-seq) PMID:32571908
- ulk1b (unc-51 like autophagy activating kinase 1): (Hatching:Long-pec, RT-PCR) PMID:24441423; (Gastrula:Germ-ring, RT-PCR) PMID:24441423; 8 more
- valopa: (Larval:Day 6, RT-PCR) PMID:18036148
- cnnm2a: (Segmentation:20-25 somites, RT-PCR) PMID:24699222; (Pharyngula:High-pec, RT-PCR) PMID:24699222; 18 more
- rax: (Gastrula:Bud, RT-PCR) PMID:20463883; (Larval:Protruding-mouth, RT-PCR) PMID:21051334; 5 more
- il13: (Larval:Protruding-mouth, RT-PCR) PMID:28947958; (Larval:Day 5, RT-PCR) PMID:35840681; 1 more
- ndufs1: (Cleavage:16-cell, RNA in situ); (Blastula:256-cell, RNA in situ); 33 more
- prpf39: (Segmentation:20-25 somites, RNA in situ); (Blastula:256-cell, RNA in situ); 32 more
- lonp2: (Segmentation:20-25 somites, RNA in situ); (Segmentation:1-4 somites, RNA in situ); 32 more
- st8sia5: (Pharyngula:Prim-5, RT-PCR) PMID:18704683; (Zygote:1-cell, RT-PCR) PMID:18704683; 3 more
- sumo1: (Gastrula:Germ-ring, RNA in situ); (Blastula:Dome, RNA in situ); 36 more
- psenen: (Gastrula:Shield, RNA in situ); (Gastrula:75%-epiboly, RNA in situ); 39 more
- actr3: (Blastula:512-cell, RNA in situ); (Gastrula:Germ-ring, RNA in situ); 32 more
- scube3: (Cleavage:2-cell, RNA in situ) PMID:24849601; (Zygote:1-cell, RNA in situ) PMID:24849601; 22 more
- itgae.1: (Larval:Protruding-mouth, RT-PCR) PMID:41393511
- rhot1a: (Cleavage:8-cell, RT-PCR) PMID:31824944; (Gastrula:Shield, RT-PCR) PMID:26482085; 10 more
- polr2eb: (Blastula:512-cell, RNA in situ); (Segmentation:14-19 somites, RNA in situ); 32 more
- rnf170: (Blastula:Oblong, RNA in situ); (Segmentation:20-25 somites, RNA in situ); 32 more
- ptpn11a: (Gastrula:Bud, RNA in situ) PMID:24736444; (Gastrula:Bud, RNA in situ) PMID:18159945; 41 more
- fgl1b: (Hatching:Long-pec, RT-PCR) PMID:26047702; (Larval:Day 4, RT-PCR) PMID:26047702; 1 more
- dennd2b: (Segmentation:5-9 somites, RNA in situ); (Zygote:1-cell, RNA in situ); 32 more
- trim101: (Segmentation:26+ somites, RT-PCR) PMID:31669374; (Hatching:Long-pec, RT-PCR) PMID:31669374; 6 more
- ctss2.1: (Larval:Days 7-13, RT-PCR) PMID:28888969
- smcr8b: (Larval:Day 4, RT-PCR) PMID:36232766
- fes: (Pharyngula:Prim-5, expression assay) PMID:23234507; (Cleavage:64-cell, expression assay) PMID:23234507; 27 more
- dscamb: (Larval:Protruding-mouth, RT-PCR) PMID:34136475; (Pharyngula:Prim-25, RT-PCR) PMID:34136475; 6 more
- im:7151641: (Gastrula:50%-epiboly, RNA in situ); (Gastrula:Bud, RNA in situ); 7 more
- ptgs2b: (Pharyngula:Prim-15, RT-PCR) PMID:27623930; (Larval:Protruding-mouth, RT-PCR) PMID:24858302; 19 more
- ifng1r: (Blastula:1k-cell, RT-PCR) PMID:19779068; (Juvenile:Days 30-44, RT-PCR) PMID:28365195; 44 more
- ascc2: (Segmentation:1-4 somites, RNA in situ); (Pharyngula:Prim-25, RNA in situ); 32 more
- tollip: (Larval:Day 5, RT-PCR) PMID:35506194; (Pharyngula:Prim-5, RT-PCR) PMID:35506194; 3 more
- gatb: (Pharyngula:High-pec, RNA in situ); (Cleavage:32-cell, RNA in situ); 32 more
- ftr67: (Cleavage:2-cell, RT-PCR) PMID:28461211; (Cleavage:64-cell, RT-PCR) PMID:28461211; 33 more
- cdc16: (Pharyngula:Prim-5, RNA in situ) PMID:17141209; (Cleavage:8-cell, RT-PCR) PMID:17141209
- mettl8: (Gastrula:Bud, RNA in situ); (Segmentation:26+ somites, RNA in situ); 32 more
- hsd17b12a: (Blastula:1k-cell, RT-PCR) PMID:22061621; (Blastula:Dome, RT-PCR) PMID:22061621; 33 more
- prkab1a: (Zygote:1-cell, RT-PCR) PMID:34206401; (Cleavage:4-cell, RT-PCR) PMID:34206401
- fyna: (Blastula:Sphere, RNA in situ) PMID:15815683; (Pharyngula:Prim-5, RNA in situ) PMID:15815683; 6 more
- hoxd4a: (Zygote:1-cell, RNA in situ) PMID:23554940; (Gastrula:75%-epiboly, RNA in situ) PMID:23554940; 4 more
- pdp1: (Segmentation:10-13 somites, RNA in situ); (Pharyngula:High-pec, RNA in situ); 32 more
- mtpap: (Adult, western) PMID:33836087
- myo15b (myosin XVB): (Segmentation:26+ somites, RT-PCR) PMID:25139857
- ccr7: (Cleavage:32-cell, RT-PCR) PMID:19022503; (Blastula:High, RT-PCR) PMID:19022503; 41 more
- pon1: (Segmentation:20-25 somites, RNA in situ); (Blastula:High, RNA in situ); 32 more
- lepb: (Larval:Day 5, RT-PCR) PMID:40128660; (Larval:Day 5, RT-PCR) PMID:37256363; 3 more
- kidins220b: (Cleavage:16-cell, RNA in situ); (Blastula:High, RNA in situ); 32 more
- dyrk1aa: (Segmentation:10-13 somites, RT-PCR) PMID:31043432; (Pharyngula:Prim-5, RT-PCR) PMID:31043432; 9 more
- chrnd: (Adult, RT-PCR) PMID:26585318; (Larval:Days 7-13, RT-PCR) PMID:26585318; 7 more
- ankrd2: (Larval:Protruding-mouth, RT-PCR) PMID:30252882; (Hatching:Long-pec, RT-PCR) PMID:30252882; 9 more
- anos1a: (Larval:Protruding-mouth, western) PMID:18585376
- cntn2: (Hatching:Long-pec, western) PMID:29777776
- rhebl1: (Cleavage:32-cell, RNA in situ); (Gastrula:Shield, RNA in situ); 32 more
- cd9r: (Gastrula:Germ-ring, RNA in situ); (Cleavage:2-cell, RNA in situ); 32 more
- acot7: (Blastula:1k-cell, RNA in situ); (Cleavage:32-cell, RNA in situ); 32 more
- rgs20 (regulator of G protein signaling 20): (Blastula:512-cell, RNA in situ); (Zygote:1-cell, RNA in situ); 32 more
- sno.snora26: (Gastrula:Bud, RT-PCR) PMID:41336739; (Segmentation:14-19 somites, RT-PCR) PMID:41336739; 3 more
- trim35-29: (Zygote:1-cell, RNA in situ); (Segmentation:26+ somites, RNA in situ); 32 more
- chsy1: (Segmentation:10-13 somites, RNA in situ) PMID:21129727; (Segmentation:5-9 somites, RNA in situ) PMID:21129727
- stk38a (serine/threonine kinase 38a): (Hatching:Long-pec, RNA in situ); (Gastrula:Germ-ring, RNA in situ); 32 more
- stau2: (Pharyngula:Prim-5, RT-PCR) PMID:16513105; (Segmentation:1-4 somites, RT-PCR) PMID:16513105; 44 more
- grm1b: (Larval:Day 5, RT-PCR) PMID:35665761
- im:7160334: (Cleavage:4-cell, RNA in situ); (Pharyngula:High-pec, RNA in situ); 32 more
- qrsl1: (Blastula:Sphere, RNA in situ); (Cleavage:64-cell, RNA in situ); 32 more
- smurf1: (Hatching:Long-pec, RNA in situ); (Pharyngula:High-pec, RNA in situ)
- gna15.1: (Segmentation:26+ somites, RNA in situ); (Pharyngula:Prim-15, RNA in situ); 5 more
- gabbr1a: (Adult, RT-PCR) PMID:33979209; (Larval:Day 4, RT-PCR) PMID:33979209; 4 more
- fgfr4: (Larval:Day 5, RT-PCR) PMID:36444384; (Adult, RT-PCR) PMID:16882884; 9 more
- cfap298 (cilia and flagella associated protein 298): (Zygote:1-cell, RNA in situ) PMID:26904945
- rptor: (Gastrula:Bud, RNA in situ) PMID:23972986; (Segmentation:5-9 somites, RNA in situ) PMID:23972986; 1 more
- gpr183a (G protein-coupled receptor 183a): (Pharyngula:Prim-15, RNA-seq) PMID:32832870; (Hatching:Long-pec, RNA-seq) PMID:32832870
- mtrex: (Segmentation:5-9 somites, RNA in situ) PMID:17542649
- smad9: (Gastrula:75%-epiboly, RNA in situ) PMID:24488494; (Segmentation:5-9 somites, RT-PCR) PMID:24488494; 9 more
- cep162: (Segmentation:5-9 somites, RNA in situ) PMID:23644468; (Gastrula:50%-epiboly, RNA in situ) PMID:23644468; 1 more
- mt-tn (tRNA asparagine, mitochondrial): (Pharyngula:Prim-5, expression assay) PMID:29486245
- plekha7b: (Gastrula:90%-epiboly, RNA in situ); (Segmentation:10-13 somites, RNA in situ); 32 more
- p2rx7: (Segmentation:20-25 somites, RNA in situ); (Cleavage:16-cell, RNA in situ); 36 more
- oscp1a: (Hatching:Long-pec, RT-PCR) PMID:33272268
- hmox2b: (Larval:Day 4, RT-PCR) PMID:27671773; (Pharyngula:High-pec, RT-PCR) PMID:27671773; 8 more
- wtip: (Pharyngula:Prim-15, RT-PCR) PMID:23213452; (Blastula:256-cell, RT-PCR) PMID:23213452; 31 more
- mpst: (Zygote:1-cell, RNA in situ) PMID:32079278; (Gastrula:75%-epiboly, RNA in situ) PMID:32079278; 1 more
- pacsin1b: (Gastrula:75%-epiboly, RT-PCR) PMID:35616009; (Gastrula:Shield, RT-PCR) PMID:35616009; 13 more
- hoxa5a: (Larval:Protruding-mouth, RT-PCR) PMID:21688347
- lgmn: (Larval:Day 4, RT-PCR) PMID:28758957; (Larval:Days 7-13, RT-PCR) PMID:28758957; 1 more
- lgsn: (Pharyngula:Prim-15, RT-PCR) PMID:18406404; (Larval:Protruding-mouth, western) PMID:18406404; 5 more
- gsk3aa (glycogen synthase kinase 3 alpha a): (Blastula:1k-cell, RNA in situ); (Gastrula:50%-epiboly, RNA in situ); 32 more
- lrit3b: (Zygote:1-cell, RNA in situ); (Pharyngula:Prim-25, RNA in situ); 32 more
- asip1: (Hatching:Long-pec, RT-PCR) PMID:25469713; (Segmentation:5-9 somites, RT-PCR) PMID:25469713; 15 more
- npr2: (Hatching:Pec-fin, RT-PCR) PMID:30018004; (Segmentation:10-13 somites, RT-PCR) PMID:30018004; 11 more
- stag1b: (Segmentation:10-13 somites, RNA in situ) PMID:33365313; (Blastula:Dome, RT-PCR) PMID:33365313; 7 more
- gtpbp3: (Blastula:128-cell, RNA in situ); (Hatching:Long-pec, RNA in situ) PMID:27184967; 51 more
- rho: (Juvenile:Days 30-44, RT-PCR) PMID:22306032; (Juvenile:Days 45-89, RT-PCR) PMID:22306032; 24 more
- brsk2b: (Hatching:Long-pec, RT-PCR) PMID:35754711; (Hatching:Long-pec, RT-PCR) PMID:38003696; 8 more
- mcm4: (Blastula:30%-epiboly, RNA in situ); (Larval:Day 4, RT-PCR) PMID:27601587; 3 more
- nek8: (Gastrula:50%-epiboly, RT-PCR) PMID:22687244; (Pharyngula:Prim-15, RT-PCR) PMID:22687244; 2 more
- dlgap2a: (Larval:Protruding-mouth, RT-PCR) PMID:24223173; (Hatching:Long-pec, RT-PCR) PMID:24223173; 2 more
- rad54l: (Hatching:Long-pec, RT-PCR) PMID:30955321
- ctdsp2: (Larval:Protruding-mouth, RT-PCR) PMID:22215807; (Gastrula:50%-epiboly, RNA in situ); 69 more
- zgc:153846: (Larval:Day 5, RNA-seq) PMID:40217412
- ccr12b.1 (chemokine (C-C motif) receptor 12b, tandem duplicate 1): (Larval:Day 6, RT-PCR) PMID:19022503; (Cleavage:32-cell, RT-PCR) PMID:19022503; 41 more
- upf2 (UPF2 regulator of nonsense mediated mRNA decay): (Gastrula:Shield, RNA in situ) PMID:19414594; (Cleavage:8-cell, RNA in situ) PMID:19414594; 5 more
- wnt3: (Segmentation:14-19 somites, RT-PCR) PMID:29289755; (Blastula:1k-cell, RT-PCR) PMID:21911385; 10 more
- mir204-1: (Pharyngula:Prim-5, RNA in situ) PMID:22253472
- mir10d: (Hatching:Long-pec, RT-PCR) PMID:18167555; (Larval:Protruding-mouth, RT-PCR) PMID:18167555; 1 more
- hint1: (Segmentation:26+ somites, RNA in situ); (Hatching:Pec-fin, RNA in situ); 32 more
- atg9a: (Larval:Days 14-20, RNA-seq) PMID:34453946; (Segmentation:26+ somites, RT-PCR) PMID:19221467; 2 more
- mrm3a: (Pharyngula:Prim-25, RNA in situ); (Cleavage:64-cell, RNA in situ); 32 more
- lck: (Hatching:Long-pec, RT-PCR) PMID:29692779; (Larval:Day 5, RT-PCR) PMID:29692779; 7 more
- gmfg: (Pharyngula:Prim-5, RNA in situ) PMID:23333559
- c4: (Segmentation:10-13 somites, RT-PCR) PMID:18657447; (Pharyngula:Prim-5, RT-PCR) PMID:18657447; 34 more
- frmd5b: (Blastula:128-cell, RNA in situ); (Blastula:Sphere, RNA in situ); 32 more
- rab11fip5a: (Larval:Protruding-mouth, RT-PCR) PMID:32973079; (Larval:Days 7-13, RT-PCR) PMID:32973079; 2 more
- atf7b (activating transcription factor 7b): (Blastula:Oblong, RNA in situ); (Segmentation:1-4 somites, RNA in situ); 35 more
- spi2: (Larval:Day 4, RT-PCR) PMID:27716579; (Hatching:Long-pec, RT-PCR) PMID:27716579; 1 more
- mtmr8: (Pharyngula:Prim-5, RT-PCR) PMID:19325702
- dre-mir-19b: (Pharyngula:High-pec, RT-PCR) PMID:27805004; (Cleavage:16-cell, RT-PCR) PMID:27805004; 36 more
- golph3a: (Zygote:1-cell, RNA in situ); (Cleavage:8-cell, RNA in situ); 32 more
- wfs1a (Wolfram syndrome 1a (wolframin)): (Pharyngula:Prim-5, RT-PCR) PMID:34650143; (Larval:Day 5, RT-PCR) PMID:35138910; 1 more
- camk1db: (Hatching:Long-pec, RT-PCR) PMID:22107949; (Hatching:Long-pec, western) PMID:22107949; 11 more
- slc30a2: (Pharyngula:Prim-25, RT-PCR) PMID:21596156; (Hatching:Long-pec, RT-PCR) PMID:21596156; 8 more
- sack1fb: (Blastula:Dome, RNA in situ); (Gastrula:Germ-ring, RNA in situ); 33 more
- nsdhl: (Hatching:Long-pec, RNA in situ); (Gastrula:Germ-ring, RNA in situ); 33 more
- col28a1b: (Larval:Day 4, RT-PCR) PMID:26235539; (Larval:Days 14-20, RT-PCR) PMID:26235539; 24 more
- cnppd1: (Blastula:30%-epiboly, RT-PCR) PMID:17703193; (Larval:Protruding-mouth, RT-PCR) PMID:21468032; 1 more
- clk4a: (Gastrula:50%-epiboly, RNA in situ); (Segmentation:1-4 somites, RNA in situ); 32 more
- foxj3 (forkhead box J3): (Larval:Day 5, RNA-seq) PMID:40649845
- tnfsf10l: (Segmentation:26+ somites, RT-PCR) PMID:16888647; (Pharyngula:Prim-5, RT-PCR) PMID:16888647; 12 more
- rpl11: (Larval:Protruding-mouth, western) PMID:21114664; (Larval:Protruding-mouth, RT-PCR) PMID:21114664; 5 more
- tfap2a: (Segmentation:1-4 somites, expression assay) PMID:31199790; (Pharyngula:Prim-5, RT-PCR) PMID:23667590; 26 more
- septin9b: (Blastula:Dome, RT-PCR) PMID:20502708; (Gastrula:Bud, RT-PCR) PMID:20502708; 22 more
- cyp26a1 (cytochrome P450 family 26 subfamily A member 1): (Segmentation:1-4 somites, RT-PCR) PMID:25966166; (Blastula:Sphere, RT-PCR) PMID:25966166; 50 more
- prkg1b (protein kinase cGMP-dependent 1b): (Larval:Protruding-mouth, RT-PCR) PMID:40481608
- tada2b: (Pharyngula:Prim-25, RNA in situ); (Segmentation:10-13 somites, RNA in situ); 32 more
- rca2.1: (Gastrula:Germ-ring, RNA in situ); (Cleavage:32-cell, RNA in situ); 32 more
- ryr1a: (Larval:Protruding-mouth, RT-PCR) PMID:22168922; (Larval:Protruding-mouth, RT-PCR) PMID:17596281; 11 more
- pdlim7: (Blastula:30%-epiboly, RNA in situ) PMID:19895804; (Cleavage:4-cell, RNA in situ) PMID:19895804; 25 more
- trabd: (Pharyngula:Prim-5, RNA in situ); (Blastula:256-cell, RNA in situ); 32 more
- ripply2: (Segmentation:10-13 somites, RT-PCR); (Segmentation:14-19 somites, expression assay) PMID:25417113
- dmbx1a: (Segmentation:5-9 somites, RT-PCR) PMID:16733737; (Segmentation:1-4 somites, RT-PCR) PMID:16733737; 12 more
- bptf: (Gastrula:Shield, western) PMID:26041917; (Segmentation:10-13 somites, western) PMID:26041917; 13 more
- tlr8b: (Larval:Protruding-mouth, RT-PCR) PMID:16552074; (Pharyngula:Prim-5, RT-PCR) PMID:18495251; 17 more
- ripk1l: (Larval:Protruding-mouth, RT-PCR) PMID:35981661; (Blastula:256-cell, RNA in situ) PMID:35981661; 16 more
- slc1a3a: (Larval:Protruding-mouth, RT-PCR) PMID:30995231; (Pharyngula:Prim-5, RT-PCR) PMID:27143125; 4 more
- exosc2: (Blastula:256-cell, mass spec) PMID:33600438; (Blastula:128-cell, mass spec) PMID:33600438; 1 more
- chd3: (Segmentation:5-9 somites, RNA in situ) PMID:24779377; (Gastrula:Shield, RNA in situ) PMID:24779377
- s100a1: (Adult, RT-PCR) PMID:28742146; (Gastrula:Bud, RT-PCR) PMID:31546038
- lmo2: (Gastrula:Bud, RT-PCR) PMID:25869932; (Blastula:1k-cell, RT-PCR) PMID:25869932; 61 more
- optn: (Larval:Protruding-mouth, western) PMID:25329564; (Pharyngula:Prim-5, RNA in situ) PMID:25329564
- pacsin1a: (Larval:Protruding-mouth, RT-PCR) PMID:35616009; (Pharyngula:Prim-5, RT-PCR) PMID:35616009; 1 more
- fn3krp: (Blastula:Sphere, RNA in situ); (Pharyngula:Prim-15, RNA in situ); 32 more
- im:7159291: (Gastrula:50%-epiboly, RNA in situ); (Blastula:256-cell, RNA in situ); 32 more
- pax4: (Larval:Day 6, RT-PCR) PMID:35367205; (Larval:Day 5, RT-PCR) PMID:26963759; 3 more
- plxnd1: (Pharyngula:Prim-5, RT-PCR) PMID:16999953; (Larval:Protruding-mouth, RT-PCR) PMID:21688347
- sox3: (Segmentation:26+ somites, RT-PCR) PMID:16408288; (Blastula:Dome, RT-PCR) PMID:16408288; 42 more
- capn10: (Larval:Protruding-mouth, RT-PCR) PMID:26963759; (Larval:Day 5, RT-PCR) PMID:26963759; 1 more
- mvp: (Segmentation:1-4 somites, RT-PCR) PMID:22566537; (Blastula:256-cell, RT-PCR) PMID:22566537; 23 more
- pimr195: (Gastrula:Shield, RNA in situ); (Blastula:High, RNA in situ); 32 more
- aifm5: (Larval:Day 4, RT-PCR) PMID:37746814
- gabra6a: (Adult, RT-PCR) PMID:33979209; (Larval:Day 5, RT-PCR) PMID:33979209; 2 more
- nle1: (Blastula:Oblong, RNA in situ); (Pharyngula:High-pec, RNA in situ); 32 more
- gata1a: (Larval:Protruding-mouth, RT-PCR) PMID:28841206; (Larval:Protruding-mouth, RT-PCR) PMID:18305039; 92 more
- mir181a-1: (Larval:Day 5, northern) PMID:15919954; (Larval:Protruding-mouth, northern) PMID:15919954; 1 more
- pdk2b: (Larval:Days 7-13, RT-PCR) PMID:21343420
- dkk2: (Hatching:Long-pec, RT-PCR) PMID:21889616; (Pharyngula:Prim-5, RT-PCR) PMID:21911385; 3 more
- arl5c: (Gastrula:75%-epiboly, RNA in situ); (Gastrula:50%-epiboly, RNA in situ); 4 more
- slc39a4: (Gastrula:Germ-ring, RT-PCR) PMID:21596156; (Blastula:30%-epiboly, RT-PCR) PMID:21596156; 36 more
- atp1a3a: (Blastula:1k-cell, RT-PCR) PMID:23400780; (Adult, RT-PCR) PMID:23400780; 7 more
- mgat1b (alpha-1,3-mannosyl-glycoprotein 2-beta-N-acetylglucosaminyltransferase b): (Gastrula:75%-epiboly, RT-PCR) PMID:37998752; (Larval:Days 21-29, RT-PCR) PMID:37998752; 1 more
- selenoj: (Hatching:Long-pec, RNA in situ) PMID:16260744; (Pharyngula:Prim-25, RNA in situ) PMID:16260744
- ntf3: (Larval:Day 4, western) PMID:26076409; (Larval:Day 4, RT-PCR) PMID:26076409
- mogat3a: (Larval:Days 7-13, RT-PCR) PMID:34537814
- cyp24a1: (Pharyngula:Prim-5, RT-PCR) PMID:23029160; (Segmentation:10-13 somites, RT-PCR) PMID:23029160; 36 more
- pcdh1g3: (Blastula:Sphere, RT-PCR) PMID:22951640; (Segmentation:5-9 somites, RT-PCR) PMID:22951640; 1 more
- appb: (Pharyngula:Prim-5, RT-PCR) PMID:38789273; (Pharyngula:Prim-5, RT-PCR) PMID:22045484; 7 more
- dag1: (Larval:Protruding-mouth, RT-PCR) PMID:18459070; (Blastula:1k-cell, RNA in situ) PMID:12091319; 18 more
- ptk2ab: (Cleavage:32-cell, expression assay) PMID:23234507; (Blastula:High, expression assay) PMID:23234507; 27 more
- slc39a11: (Hatching:Pec-fin, RT-PCR) PMID:21596156; (Gastrula:90%-epiboly, RT-PCR) PMID:21596156; 36 more
- or90h4: (Larval:Days 21-29, expression assay) PMID:26892307; (Adult, expression assay) PMID:26892307; 1 more
- eys: (Larval:Day 5, RT-PCR) PMID:34502064; (Larval:Day 5, RT-PCR) PMID:30052645
- atrn: (Blastula:Dome, RT-PCR) PMID:28924386; (Cleavage:64-cell, RT-PCR) PMID:28924386; 2 more
- hrh2a: (Blastula:High, RT-PCR) PMID:17266939; (Segmentation:26+ somites, RT-PCR) PMID:17266939; 27 more
- pvalb8: (Larval:Day 4, RT-PCR) PMID:17961207; (Larval:Protruding-mouth, RNA-seq) PMID:33105605
- parp1: (Pharyngula:Prim-5, western) PMID:33706100
- mbpb: (Pharyngula:Prim-5, RT-PCR) PMID:29946237; (Pharyngula:Prim-5, RT-PCR) PMID:24989451; 12 more
- xab2: (Gastrula:Shield, RT-PCR) PMID:30791195; (Blastula:Sphere, RT-PCR) PMID:30791195; 2 more
- znfl1g: (Blastula:30%-epiboly, RNA in situ) PMID:28623229; (Gastrula:50%-epiboly, RNA in situ) PMID:28623229; 1 more
- loxl3a: (Hatching:Long-pec, RT-PCR) PMID:21244857; (Pharyngula:Prim-5, RT-PCR) PMID:21244857; 3 more
- setdb1a: (Cleavage:8-cell, RNA in situ) PMID:18231586; (Blastula:Sphere, RNA in situ) PMID:18231586; 11 more
- bcl2l13: (Larval:Days 14-20, RNA-seq) PMID:34453946
- ghrhra: (Gastrula:75%-epiboly, RT-PCR) PMID:16888233; (Gastrula:Germ-ring, RT-PCR) PMID:16888233; 22 more
- cel.1: (Larval:Day 4, RT-PCR) PMID:33662568; (Larval:Day 4, RT-PCR) PMID:37175447; 5 more
- rttn: (Hatching:Long-pec, RT-PCR) PMID:36970983
- adamtsl4: (Larval:Day 6, RT-PCR) PMID:40784650
- spcs3: (Blastula:Oblong, RNA in situ); (Segmentation:5-9 somites, RNA in situ); 32 more
- mical1: (Pharyngula:Prim-5, RNA in situ) PMID:21035094; (Larval:Protruding-mouth, RNA in situ) PMID:21035094
- fam193a: (Gastrula:Bud, RNA in situ); (Segmentation:26+ somites, RNA in situ); 32 more
- fundc1 (FUN14 domain containing 1): (Hatching:Long-pec, RT-PCR) PMID:31827208; (Segmentation:5-9 somites, RT-PCR) PMID:31827208; 10 more
- nfe2: (Cleavage:32-cell, RT-PCR) PMID:24298298; (Larval:Protruding-mouth, RT-PCR) PMID:24298298; 24 more
- elovl2: (Cleavage:16-cell, RT-PCR) PMID:19615462; (Cleavage:16-cell, RT-PCR) PMID:20138842; 72 more
- siah2l: (Blastula:Sphere, RT-PCR) PMID:12915316; (Cleavage:4-cell, RT-PCR) PMID:12915316; 32 more
- crfb4: (Larval:Day 4, RT-PCR) PMID:29453195
- timm29: (Blastula:Dome, RNA in situ); (Segmentation:1-4 somites, RNA in situ); 32 more
- mgst1.1: (Blastula:512-cell, RNA in situ); (Segmentation:14-19 somites, RNA in situ); 65 more
- jpt1b: (Pharyngula:Prim-25, RNA in situ); (Hatching:Long-pec, RNA in situ); 32 more
- zmynd11: (Gastrula:75%-epiboly, RT-PCR) PMID:16456708; (Segmentation:26+ somites, RT-PCR) PMID:16456708; 45 more
- chrna2a: (Pharyngula:Prim-5, RT-PCR) PMID:25138642; (Larval:Protruding-mouth, RT-PCR) PMID:25138642; 3 more
- cyp1a: (Gastrula:Shield, RNA in situ); (Hatching:Pec-fin, RT-PCR) PMID:17686920; 131 more
- ctnnbip1: (Larval:Day 4, RT-PCR) PMID:27418134
- prelid1b: (Cleavage:32-cell, RNA in situ); (Gastrula:Shield, RNA in situ); 32 more
- ern1: (Blastula:Oblong, RNA in situ); (Cleavage:32-cell, RNA in situ); 41 more
- im:7158358: (Cleavage:32-cell, RNA in situ); (Gastrula:50%-epiboly, RNA in situ); 32 more
- gptl: (Larval:Day 4, RT-PCR) PMID:30653968
- tlcd5b: (Cleavage:2-cell, RNA in situ); (Segmentation:26+ somites, RNA in situ); 32 more
- ddt: (Pharyngula:Prim-15, RT-PCR) PMID:22210003; (Pharyngula:High-pec, RT-PCR) PMID:22210003; 12 more
- cenph: (Gastrula:Bud, RNA in situ) PMID:20573960; (Zygote:1-cell, RNA in situ) PMID:20573960; 4 more
- igiv2s1: (Juvenile:Days 30-44, RT-PCR) PMID:15935159; (Larval:Days 14-20, RT-PCR) PMID:15935159
- tbx5a (T-box transcription factor 5a): (Pharyngula:Prim-5, RT-PCR) PMID:41393511; (Pharyngula:Prim-5, RT-PCR) PMID:18661250; 6 more
- im:7160198: (Segmentation:5-9 somites, RNA in situ); (Blastula:256-cell, RNA in situ); 32 more
- pole4: (Gastrula:Bud, RNA in situ); (Blastula:High, RNA in situ); 32 more
- aftphb: (Segmentation:26+ somites, RT-PCR) PMID:25139857
- myd88: (Cleavage:64-cell, RT-PCR) PMID:27856326; (Cleavage:64-cell, RT-PCR) PMID:16552074; 88 more
- nudt7: (Cleavage:64-cell, RNA in situ) PMID:36270274; (Blastula:Sphere, RNA in situ) PMID:36270274; 3 more
- galm (galactose mutarotase): (Segmentation:1-4 somites, RNA in situ); (Blastula:Dome, RNA in situ); 32 more
- eif4ebp3: (Hatching:Long-pec, RT-PCR) PMID:24143132
- rpsa: (Larval:Protruding-mouth, mass spec) PMID:18212345; (Larval:Day 4, mass spec) PMID:18212345
- ba1l: (Gastrula:Germ-ring, RT-PCR) PMID:21614507; (Larval:Protruding-mouth, RT-PCR) PMID:21614507; 41 more
- cthl: (Larval:Protruding-mouth, RT-PCR) PMID:37175447; (Hatching:Long-pec, western) PMID:38334606
- dip2ca: (Pharyngula:Prim-25, RNA in situ); (Hatching:Long-pec, RNA in situ)
- stat5a: (Larval:Days 7-13, RNA-seq) PMID:34968768; (Zygote:1-cell, RNA in situ) PMID:19217429; 2 more
- tet3: (Cleavage:4-cell, RT-PCR) PMID:24396069; (Blastula:Sphere, RT-PCR) PMID:24396069; 53 more
- hwa: (Cleavage:4-cell, RNA in situ) PMID:30467143; (Blastula:Sphere, RNA in situ) PMID:30467143; 9 more
- gata2b: (Zygote:1-cell, RT-PCR) PMID:25758220; (Hatching:Long-pec, RNA-seq) PMID:32832870; 9 more
- ago3a: (Segmentation:5-9 somites, RT-PCR) PMID:21556854; (Gastrula:90%-epiboly, RNA in situ); 69 more
- eci1 (enoyl-CoA delta isomerase 1): (Pharyngula:Prim-15, RNA in situ); (Gastrula:Bud, RNA in situ); 32 more
- cdx1a: (Gastrula:Shield, RT-PCR) PMID:18046332
- rab11bb (RAB11B, member RAS oncogene family, b): (Blastula:Dome, RT-PCR) PMID:31884948; (Adult, RT-PCR) PMID:21273506; 38 more
- arg1: (Larval:Protruding-mouth, RT-PCR) PMID:24465614; (Larval:Protruding-mouth, RT-PCR) PMID:35759868; 3 more
- lef1: (Juvenile:Days 30-44, western) PMID:21862556; (Gastrula:Shield, RT-PCR) PMID:32623786; 82 more
- her2: (Hatching:Long-pec, RT-PCR) PMID:25948585; (Hatching:Long-pec, RT-PCR) PMID:26429889
- ankrd55: (Larval:Protruding-mouth, RT-PCR) PMID:26963759; (Larval:Day 5, RT-PCR) PMID:26963759; 1 more
- apoeb: (Larval:Protruding-mouth, RT-PCR) PMID:36948605; (Larval:Protruding-mouth, RT-PCR) PMID:38235293; 11 more
- prom1b: (Larval:Day 5, RT-PCR) PMID:20503380; (Larval:Days 7-13, RT-PCR) PMID:31362982; 4 more
- htr1b (5-hydroxytryptamine receptor 1B): (Segmentation:5-9 somites, RT-PCR) PMID:27703173; (Segmentation:14-19 somites, RT-PCR) PMID:27703173; 18 more
- mettl14 (methyltransferase 14, N6-adenosine-methyltransferase non-catalytic subunit): (Blastula:Dome, RNA in situ); (Gastrula:90%-epiboly, RNA in situ); 32 more
- mbnl3: (Larval:Day 4, RT-PCR) PMID:18606240; (Larval:Day 5, RT-PCR) PMID:18606240; 3 more
- zgc:112970: (Pharyngula:Prim-5, RNA in situ); (Gastrula:90%-epiboly, RNA in situ); 32 more
- thoc6: (Blastula:512-cell, RNA in situ); (Blastula:High, RNA in situ); 32 more
- mhc1zla: (Adult, RT-PCR) PMID:24287892
- jmy: (Hatching:Long-pec, RT-PCR) PMID:40788992
- ercc8: (Segmentation:5-9 somites, RNA in situ); (Blastula:Sphere, RNA in situ); 32 more
- bglap: (Pharyngula:High-pec, RT-PCR) PMID:16458082; (Pharyngula:High-pec, RT-PCR) PMID:23043290; 63 more
- pvalb5 (parvalbumin 5): (Larval:Protruding-mouth, RT-PCR) PMID:20943912
- lifrb: (Segmentation:10-13 somites, RT-PCR) PMID:18201692; (Segmentation:20-25 somites, RT-PCR) PMID:18201692; 13 more
- nop58 (NOP58 ribonucleoprotein homolog (yeast)): (Gastrula:75%-epiboly, RNA in situ); (Gastrula:Bud, RNA in situ); 7 more
- klf7a: (Blastula:High, RNA in situ) PMID:21061380; (Gastrula:Bud, RNA in situ) PMID:21061380; 23 more
- gvin1l: (Hatching:Long-pec, expression assay) PMID:27142762
- mbd1b: (Gastrula:50%-epiboly, RNA in situ); (Gastrula:Bud, RNA in situ); 34 more
- prdx1 (peroxiredoxin 1): (Larval:Day 4, RT-PCR) PMID:41354953; (Larval:Day 4, RT-PCR) PMID:35563633; 6 more
- snai1a: (Cleavage:16-cell, western) PMID:8306877; (Segmentation:5-9 somites, western) PMID:8306877; 72 more
- gata4: (Pharyngula:Prim-5, expression assay) PMID:25916634; (Gastrula:Shield, expression assay) PMID:25916634; 8 more
- gnrh3: (Gastrula:50%-epiboly, RT-PCR) PMID:16934393; (Blastula:30%-epiboly, RT-PCR) PMID:16934393; 34 more
- ets1: (Zygote:1-cell, RT-PCR) PMID:30930855; (Gastrula:90%-epiboly, RT-PCR) PMID:30930855
- nol9: (Segmentation:5-9 somites, RNA in situ) PMID:26624285; (Blastula:Sphere, RNA in situ) PMID:26624285
- ptrh1 (peptidyl-tRNA hydrolase 1 homolog): (Blastula:High, RNA in situ); (Cleavage:64-cell, RNA in situ); 32 more
- doc2a: (Pharyngula:High-pec, RT-PCR) PMID:22566537; (Pharyngula:Prim-25, RT-PCR) PMID:22566537; 9 more
- gb:bi846588: (Larval:Protruding-mouth, RT-PCR) PMID:18213387
- nup133: (Zygote:1-cell, RNA in situ) PMID:30894603; (Cleavage:32-cell, RNA in situ) PMID:30894603; 17 more
- zfyve21: (Cleavage:16-cell, RNA in situ); (Zygote:1-cell, RNA in situ); 32 more
- armc8: (Cleavage:2-cell, RNA in situ); (Cleavage:16-cell, RNA in situ); 32 more
- fubp3: (Cleavage:16-cell, RNA in situ); (Cleavage:2-cell, RNA in situ); 32 more
- fgfr1b: (Cleavage:4-cell, RNA in situ) PMID:19733072; (Larval:Day 5, RT-PCR) PMID:36444384; 18 more
- znf1024: (Blastula:1k-cell, RNA in situ); (Gastrula:Germ-ring, RNA in situ); 32 more
- egfra: (Larval:Protruding-mouth, RT-PCR) PMID:36142585; (Hatching:Long-pec, RNA in situ) PMID:31239465
- jam2a (junctional adhesion molecule 2a): (Hatching:Long-pec, RT-PCR) PMID:32165147; (Segmentation:20-25 somites, RT-PCR) PMID:30315160
- cavin1a: (Pharyngula:Prim-5, RT-PCR) PMID:26323694; (Hatching:Long-pec, RT-PCR) PMID:26323694; 5 more
- igf2bp2a: (Larval:Protruding-mouth, RT-PCR) PMID:26963759; (Pharyngula:Prim-5, RT-PCR) PMID:26963759; 1 more
- id1: (Pharyngula:Prim-5, RT-PCR) PMID:31064821; (Larval:Protruding-mouth, RNA in situ) PMID:26022495; 2 more
- c2cd5: (Gastrula:90%-epiboly, RNA in situ); (Zygote:1-cell, RNA in situ); 32 more
- spred2a: (Segmentation:20-25 somites, RT-PCR) PMID:34626534; (Segmentation:5-9 somites, RT-PCR) PMID:34626534; 14 more
- sox1a: (Pharyngula:Prim-25, RT-PCR) PMID:16408288; (Pharyngula:Prim-5, RT-PCR) PMID:16408288; 10 more
- ftr51: (Cleavage:4-cell, RT-PCR) PMID:28461211; (Blastula:30%-epiboly, RT-PCR) PMID:28461211; 33 more
- txnb: (Larval:Protruding-mouth, western) PMID:35250998; (Larval:Day 5, RT-PCR) PMID:39409826; 5 more
- glsb: (Larval:Protruding-mouth, RT-PCR) PMID:25999794
- itgb1a: (Gastrula:Bud, RT-PCR) PMID:16787535; (Gastrula:Shield, RT-PCR) PMID:16787535; 31 more
- si:dkey-190j3.2: (Larval:Days 7-13, RT-PCR) PMID:29692779
- ndufab1a: (Pharyngula:Prim-25, RNA in situ); (Segmentation:5-9 somites, RNA in situ); 32 more
- pofut1: (Hatching:Long-pec, RT-PCR) PMID:21425872; (Blastula:Sphere, RNA in situ); 37 more
- cbx8a (chromobox 8a): (Cleavage:4-cell, RT-PCR) PMID:32230868; (Pharyngula:Prim-5, RNA in situ) PMID:32230868; 8 more
- kctd7 (potassium channel tetramerization domain containing 7): (Segmentation:26+ somites, RT-PCR) PMID:33970744; (Segmentation:20-25 somites, RT-PCR) PMID:33970744; 17 more
- rras: (Pharyngula:High-pec, RNA in situ); (Cleavage:16-cell, RNA in situ); 32 more
